Compound: SKF-97293
Species: Homo sapiens
Database: Probes & Drugs

Targets (5):
- PI4K2A (phosphatidylinositol 4-kinase type 2 alpha): biochemical pActivity 4.88
- PI4K2B (phosphatidylinositol 4-kinase type 2 beta): biochemical pActivity 4.88
- PI4KA (phosphatidylinositol 4-kinase alpha): biochemical pActivity 4.88
- PI4KB (phosphatidylinositol 4-kinase beta): biochemical pActivity 4.88
- PIK3CA (phosphatidylinositol-4,5-bisphosphate 3-kinase catalytic subunit alpha): inhibitor; biochemical pActivity 6.55
